GO term: poly(A)-specific ribonuclease activity
Species: Aspergillus nidulans FGSC A4
Database: Gene Ontology annotations
Description: Catalysis of the exonucleolytic cleavage of poly(A) to 5'-AMP.
Identifier: GO:0004535
Synonyms: poly(A)-specific RNase activity
Parent terms: is a 3'-5'-RNA exonuclease activity
Aspect: molecular function
Evidence codes: IBA biological aspect of ancestor; IEA electronic annotation

Genes annotated directly (4):
- ANIA_07628 (CCR4-NOT core DEDD family RNase subunit POP2): enables, IBA; IEA
- pan2: contributes to, IBA | enables, IEA
- ANIA_07298 (endonuclease/exonuclease/phosphatase family protein): enables, IBA
- ccr4: enables, IBA; IEA
